# FOXP1

Organism: Homo sapiens
Source: miEAA, miRTarBase mature

microRNAs (62):
- hsa-let-7c-3p
- hsa-miR-1-3p
- hsa-miR-100-5p
- hsa-miR-105-5p
- hsa-miR-1181
- hsa-miR-122-5p
- hsa-miR-1229-3p
- hsa-miR-1264
- hsa-miR-1277-5p
- hsa-miR-1468-3p
- hsa-miR-148a-3p
- hsa-miR-148b-3p
- hsa-miR-152-3p
- hsa-miR-190a-3p
- hsa-miR-19a-3p
- hsa-miR-19b-3p
- hsa-miR-208a-5p
- hsa-miR-208b-5p
- hsa-miR-218-5p
- hsa-miR-22-3p
- hsa-miR-223-5p
- hsa-miR-27b-5p
- hsa-miR-30a-3p
- hsa-miR-30d-3p
- hsa-miR-30e-3p
- hsa-miR-320a-3p
- hsa-miR-335-3p
- hsa-miR-335-5p
- hsa-miR-33a-5p
- hsa-miR-34a-5p
- hsa-miR-367-5p
- hsa-miR-3671
- hsa-miR-4276
- hsa-miR-431-5p
- hsa-miR-4480
- hsa-miR-4517
- hsa-miR-4639-5p
- hsa-miR-486-5p
- hsa-miR-497-3p
- hsa-miR-5011-5p
- hsa-miR-511-3p
- hsa-miR-512-3p
- hsa-miR-512-5p
- hsa-miR-5195-5p
- hsa-miR-526b-5p
- hsa-miR-548aj-5p
- hsa-miR-548aw
- hsa-miR-548f-5p
- hsa-miR-548g-5p
- hsa-miR-548x-5p
- hsa-miR-556-5p
- hsa-miR-561-3p
- hsa-miR-577
- hsa-miR-578
- hsa-miR-607
- hsa-miR-649
- hsa-miR-6507-3p
- hsa-miR-6821-5p
- hsa-miR-6882-3p
- hsa-miR-7853-5p
- hsa-miR-8485
- hsa-miR-9-5p
